PI3K AKT Signaling
Rattus norvegicus, Reactome, Enrichment Map gene sets

Identifier: R-RNO-1257604.1
Note: members projected from human orthologs

Genes (215):
Adrm1, Akt1, Akt1s1, Akt2, Akt3, Areg, Bdnf, Btc, Casp9, Cd19, Cd28, Cd80, Cd86, Cdkn1a, Cdkn1b, Chd3, Chd4, Chuk, Csnk2a1, Csnk2a2, Csnk2b, Egf, Egfr, ENSRNOG00000066475, Erbb2,
Erbb3, Erbb4, Ereg, Esr1, Esr2, Fgf1, Fgf10, Fgf16, Fgf17, Fgf18, Fgf19, Fgf2, Fgf20, Fgf22, Fgf23, Fgf3, Fgf4, Fgf5, Fgf6, Fgf7, Fgf8, Fgf9, Fgfr1, Fgfr2, Fgfr3,
Fgfr4, Flt3, Foxo1, Foxo3, Foxo4, Foxo6, Frk, Frs2, Fyn, Gab1, Gab2, Gatad2a, Gatad2b, Grb2, Hbegf, Hdac1, Hdac2, Hgf, Icos, Ier3, Il1rap, Il1rl1, Il33, Ins1, Insr,
Irak1, Irak4, Irs1, Irs2, Kit, Kitlg, Kl, Klb, Lamtor1, Lamtor3, Lamtor4, Lamtor5, Lck, Maf1, Mapk1, Mapk3, Mapkap1, Mbd3, Mdm2, Met, Mkrn1, Mlst8, Mta1, Mta2, Mta3,
Mtor, Myd88, Nedd4, Nr4a1, Nrg2, Nrg3, Ntf3, Ntf4, Ntrk2, Ntrk3, Otud3, Pdgfa, Pdgfb, Pdgfra, Pdgfrb, Pdpk1, Phlpp1, Pik3ap1, Pik3ca, Pik3cb, Pik3cd, Pik3cg, Pik3r1, Pik3r2, Pik3r3,
Pik3r5, Pik3r6, Pip4k2a, Pip4k2b, Pip4k2c, Pip5k1a, Pip5k1b, Pip5k1c, Pml, Ppp2ca, Ppp2cb, Ppp2r1a, Ppp2r1b, Ppp2r5a, Ppp2r5b, Ppp2r5c, Ppp2r5d, Ppp2r5e, Prex2, Prr5, Psma1, Psma2, Psma3, Psma4, Psma5,
Psma6, Psma7, Psmb1, Psmb2, Psmb3, Psmb4, Psmb5, Psmb6, Psmb6l1, Psmb7, Psmc1, Psmc2, Psmc3, Psmc4, Psmc5, Psmc6, Psmd1, Psmd11, Psmd12, Psmd13, Psmd14, Psmd2, Psmd3, Psmd6, Psmd7,
Psmd8, Pten, Ptpn11, Rac1, Rac2, Rbbp7, Rheb, Rhog, Rictor, Rnf146, Rps27a, Rps6kb2, Rptor, Rraga, Rragb, Rragc, Rragd, Sall4, Sgk1, Slc38a9, Src, Strn, Stub1, Tgfa, Them4,
Tnks, Tnks2, Traf6, Trat1, Trib3, Trim27, Tsc2, Ubb, Ubbl1, Ubc, Usp13, Usp7, Vav1, Wwp2, Xiap
